C1orf172
Homo sapiens, miEAA, NPInter mature

microRNAs (5):
hsa-miR-4318, hsa-miR-589-3p, hsa-miR-548g-3p, hsa-miR-3157-5p, hsa-miR-548b-3p
